Sulfur Compound Biosynthetic Process (GO:0044272)
Homo sapiens, Enrichr library GO Biological Process 2026

Set type: genes annotated to a Gene Ontology biological process
Resource: http://www.geneontology.org/

Genes (37):
- ACAT1 (acetyl-CoA acetyltransferase 1)
- ACOT7 (acyl-CoA thioesterase 7)
- AKR1A1 (aldo-keto reductase family 1 member A1)
- CBS (cystathionine beta-synthase)
- COASY (Coenzyme A synthase)
- CTH (cystathionine gamma-lyase)
- DCAKD (dephospho-CoA kinase domain containing)
- GCLC (glutamate-cysteine ligase catalytic subunit)
- GCLM (glutamate-cysteine ligase modifier subunit)
- GGT1 (gamma-glutamyltransferase 1)
- GGT5 (gamma-glutamyltransferase 5)
- GGT6 (gamma-glutamyltransferase 6)
- GGT7 (gamma-glutamyltransferase 7)
- GGTA1 (glycoprotein alpha-galactosyltransferase 1 (inactive))
- GGTLC1 (gamma-glutamyltransferase light chain 1)
- GGTLC2 (gamma-glutamyltransferase light chain 2)
- GGTLC3 (gamma-glutamyltransferase light chain family member 3)
- GSS (glutathione synthetase)
- GSTA1 (glutathione S-transferase alpha 1)
- GSTM1 (glutathione S-transferase mu 1)
- GSTP1 (glutathione S-transferase pi 1)
- HAGH (hydroxyacylglutathione hydrolase)
- LIAS (lipoic acid synthetase)
- MAT1A (methionine adenosyltransferase 1A)
- MAT2A (methionine adenosyltransferase 2A)
- MAT2B (methionine adenosyltransferase 2 non-catalytic beta subunit)
- METTL16 (methyltransferase 16, RNA N6-adenosine)
- MGST2 (microsomal glutathione S-transferase 2)
- MPST (mercaptopyruvate sulfurtransferase)
- PANK1 (pantothenate kinase 1)
- PANK2 (pantothenate kinase 2)
- PANK3 (pantothenate kinase 3)
- PANK4 (pantothenate kinase 4 (inactive))
- PAPSS1 (3'-phosphoadenosine 5'-phosphosulfate synthase 1)
- PAPSS2 (3'-phosphoadenosine 5'-phosphosulfate synthase 2)
- PPCDC (phosphopantothenoylcysteine decarboxylase)
- PPCS (phosphopantothenoylcysteine synthetase)
